Organism: Danio rerio
Source: Gene Ontology annotations
Aspect: biological process
Evidence codes: IMP mutant phenotype; ISS sequence or structural similarity

Genes annotated directly (2):
- anos1a (anosmin 1a): acts upstream of or within, IMP PMID:19464344
- ek1 (eph-like kinase 1): involved in, ISS

GO term: fasciculation of sensory neuron axon
The collection of sensory neuron axons into a bundle of rods, known as a fascicle.
Identifier: GO:0097155
Parent terms: is a axonal fasciculation
